Organism: Homo sapiens
Source: Harmonizome dataset GO Biological Process Annotations
Set type: biological process
Association: gene-biological process associations from curated gene annotations
Measurement: association by literature curation

Genes (15):
- AP1G1 (adaptor related protein complex 1 subunit gamma 1)
- CADM1 (cell adhesion molecule 1)
- CD226 (CD226 molecule)
- CRTAM (cytotoxic and regulatory T cell molecule)
- IL12A (interleukin 12A)
- IL12B (interleukin 12B)
- IL21 (interleukin 21)
- LAG3 (lymphocyte activating 3)
- LAMP1 (lysosome associated membrane protein 1)
- NCR3 (natural cytotoxicity triggering receptor 3)
- NECTIN2 (nectin cell adhesion molecule 2)
- PVR (PVR cell adhesion molecule)
- SH2D1A (SH2 domain containing 1A)
- STAT5A (signal transducer and activator of transcription 5A)
- STAT5B (signal transducer and activator of transcription 5B)

Gene set: positive regulation of natural killer cell mediated cytotoxicity
Any process that activates or increases the frequency, rate or extent of natural killer cell mediated cytotoxicity. (Gene Ontology, GO_0045954)
Link: http://amigo.geneontology.org/amigo/term/GO:0045954
